Disease: neurodevelopmental disorder with early-onset parkinsonism and behavioral abnormalities
Species: Homo sapiens
Database: GenCC gene-disease validity submissions
Identifier: MONDO:0958323

Genes (1):
- PTRHD1 (peptidyl-tRNA hydrolase domain containing 1): strong (autosomal recessive, PanelApp Australia) PMID:27134041 PMID:27753167
